cortical endoplasmic reticulum
Candida tropicalis MYA-3404, Gene Ontology annotations

A cortical network of highly dynamic tubules that are juxtaposed to the plasma membrane and undergo ring closure and tubule-branching movements.

Identifier: GO:0032541
Synonyms: cortical ER
Parent terms: is a endoplasmic reticulum tubular network; part of cell cortex
Aspect: cellular component
Evidence codes: IEA electronic annotation

Genes annotated directly (2):
- CTRG_03284 (tricalbin): located in, IEA
- CTRG_04345 (uncharacterized protein): located in, IEA
